Cardiac Death| Death caradiac
Rattus norvegicus, miEAA, miRWalk Diseases mature

microRNAs (1):
- rno-miR-1-3p
